Organism: Macaca mulatta
Source: Gene Ontology annotations
Aspect: biological process
Evidence codes: IEA electronic annotation

Genes annotated directly: involved in, IEA (6):
- HPRT1 (hypoxanthine phosphoribosyltransferase 1)
- NT5M (5',3'-nucleotidase, mitochondrial)
- NT5C (5', 3'-nucleotidase, cytosolic)
- GDA (guanine deaminase)
- XDH (xanthine dehydrogenase)
- NT5C2 (5'-nucleotidase, cytosolic II)

GO term: GMP catabolic process
The chemical reactions and pathways resulting in the breakdown of GMP, guanosine monophosphate.
Identifier: GO:0046038
Synonyms: GMP breakdown; GMP catabolism; GMP degradation
Parent terms: is a purine ribonucleotide catabolic process; is a purine ribonucleoside monophosphate catabolic process; is a GMP metabolic process
